trans-Golgi network
Xenopus tropicalis, Gene Ontology annotations

The network of interconnected tubular and cisternal structures located within the Golgi apparatus on the side distal to the endoplasmic reticulum, from which secretory vesicles emerge. The trans-Golgi network is important in the later stages of protein secretion where it is thought to play a key role in the sorting and targeting of secreted proteins to the correct destination.

Identifier: GO:0005802
Synonyms: TGN; trans Golgi network
Parent terms: is a Golgi apparatus subcompartment
Child terms with annotated genes: trans-Golgi network membrane (23)
Aspect: cellular component
Evidence codes: IBA biological aspect of ancestor; IEA electronic annotation; ISS sequence or structural similarity

Genes annotated directly (8):
- arl1 (ARF like GTPase 1): located in, ISS
- elapor1 (endosome-lysosome associated apoptosis and autophagy regulator 1): colocalizes with, IBA
- golph3l (golgi phosphoprotein 3-like): located in, ISS | is active in, IBA
- relch (RAB11 binding and LisH): located in, IEA; ISS | is active in, IBA
- scoc (short coiled-coil protein): colocalizes with, IBA
- slc39a9 (solute carrier family 39 member 9): located in, ISS
- tmem45b (transmembrane protein 45B): located in, ISS
- yipf6 (Yip1 domain family member 6): located in, ISS | is active in, IBA

Genes annotated directly: located in, IEA | is active in, IBA (11):
ap1m1, gga3, pheta1, c10h17orf75, pheta2, gga1, atp7b, cnst, marchf9, ap1m2, vamp4

Genes annotated directly: located in, IEA (10):
- golga1 (golgin A1)
- cln3 (ceroid-lipofuscinosis, neuronal 3)
- rab38 (RAB38, member RAS oncogene family)
- stx10 (syntaxin 10)
- rab14 (RAB14, member RAS oncogene family)
- rab29 (RAB29, member RAS oncogene family)
- marchf4 (membrane associated ring-CH-type finger 4)
- rab32 (RAB32, member RAS oncogene family)
- XB5873314 (provisional ortholog of RAB32, member RAS oncogene family)
- stx6 (syntaxin 6)

Genes annotated directly: is active in, IBA (60):
atp7a ap4m1 ap2b1 pcsk7 tjap1 dennd5a ap3b2 clvs1 clvs2 chst2 chst6 slc24a5 arfgef2 bace2 igf2r trappc9 m6pr pcsk5 gcc2 atp8b1 furin pi4k2a birc6 atp8a1 atp8a2
trappc6b arl5c arl5a golph3 bace1 atp9b gsap yipf7 chst4 pi4k2b trappc6a plekhj1 tbc1d23 arl5b fam91a1 ap4b1 rab30 atp9a ap3m2 pcsk4 dop1a chst5 phaf1 atp8b4 yipf4
ap1b1 ap3b1 atp8b3 LOC101732662 XB994119 arfgef1 plekha3 sys1 ccdc186 dop1b

Further genes annotated to more specific terms (22):
- aftph (aftiphilin)
- arfip1 (ARF interacting protein 1)
- arfip2 (ARF interacting protein 2)
- asap1 (ArfGAP with SH3 domain, ankyrin repeat and PH domain 1)
- baiap3 (BAI1-associated protein 3)
- cabp7 (calcium binding protein 7)
- caln1 (calneuron 1)
- herpud2 (HERPUD family member 2)
- lgr5 (leucine-rich repeat containing G protein-coupled receptor 5)
- ndst1 (N-deacetylase/N-sulfotransferase (heparan glucosaminyl) 1)
- pick1 (protein interacting with PRKCA 1)
- scamp1 (secretory carrier membrane protein 1)
- scamp3 (secretory carrier membrane protein 3)
- scamp5 (secretory carrier membrane protein 5 gene 1)
- scamp5.2 (secretory carrier membrane protein 5 gene 2)
- slc30a5 (solute carrier family 30 (zinc transporter), member 5)
- slc30a6 (solute carrier family 30 (zinc transporter), member 6)
- slc66a2 (solute carrier family 66 member 2, gene 1)
- slc66a2.2 (solute carrier family 66 member 2, gene 2)
- slc9a8 (solute carrier family 9 member 8)
- tepsin (TEPSIN, adaptor related protein complex 4 accessory protein)
- tmem79 (transmembrane protein 79)
